GO term: renal artery morphogenesis
Species: Sus scrofa
Database: Gene Ontology annotations
Description: The process in which the anatomical structure of a renal artery is generated and organized. Renal arteries supply the kidneys with blood.
Identifier: GO:0061441
Parent terms: is a artery morphogenesis; part of kidney vasculature morphogenesis
Aspect: biological process
Evidence codes: IEA electronic annotation

Genes annotated directly (1):
- NRP1 (neuropilin 1): involved in, IEA
